Organism: Homo sapiens
Source: GeneSigDB
Tissue: Stem Cell
Study organism: Human
Platform: Custom cDNA Array
Source paper: PMID 15520206, Table11

Genes (72):
PLAU, AP4M1, RAMP1, RPS6KB2, POLRMT, PTPN6, GPC1, KLK10, IRX5, ALDH6A1, SLC35D2, BICD1, TST, TRAF2, LMAN2, BCL2, DDB2, HESX1, CTBS, HGS, EVPL, FDFT1, FDXR, CDC42EP2, NDN,
SPTAN1, INA, CDKN1A, STC2, SYNGR2, RECK, P3H3, REL, NINJ1, PYGB, RDH10, MPG, SCNN1A, CD40, DPYSL3, PCM1, TAF1, ABLIM1, MAPKAPK5, SREBF2, ICAM1, STX8, AKT2, SERPINB6, MAN1B1,
MCL1, CTDP1, CLC, CNOT12, PPP6C, ADORA2B, NHERF2, FSTL3, PEX10, SUPT6H, TOM1L2, SGSH, PEPD, EPHA2, CTSS, E4F1, GPX2, CYP1A1, SLC12A3, MAP3K11, RABGGTA, MGMT

Signature: StemCell_Garnett04_109genes
Table 1 Genes differentially expressed after irradiation of WiDr cells  organized by function NOTE. Genes whose expression levels differed at least 3-fold between irradiated (at either 8 or 24 hours after irradiation) and nonirradiated WiDr cells were organized by their presumed function. The normalized relative intensity for each gene is indicated only when its value is either ?3 or ?0.33.
